Organism: Aspergillus nidulans FGSC A4
Source: Gene Ontology annotations
Aspect: cellular component
Evidence codes: IEA electronic annotation

Genes annotated directly (1):
- snf4 (AMP-activated serine/threonine-protein kinase regulatory subunit SNF4): located in, IEA

GO term: nuclear envelope lumen
The region between the two lipid bilayers of the nuclear envelope; 20-40 nm wide.
Identifier: GO:0005641
Synonyms: nuclear intermembrane space; perinuclear space
Parent terms: is a organelle envelope lumen; part of nuclear envelope
